Set: CDCA2
Species: Homo sapiens
Database: Harmonizome dataset Pathway Commons Protein-Protein Interactions
Description: cell division cycle associated 2.  (NCBI Entrez Gene Database, 157313)
Link: http://www.ncbi.nlm.nih.gov/gene/157313
Set type: interacting protein
Association: protein-protein associations from low-throughput or high-throughput protein-protein interaction data
Measurement: association by data aggregation

Genes (47):
ADISSP, CCDC85B, CCDC85C, CDK1, CNST, DNAAF10, ERBIN, KIF18A, LMTK2, MBD4, MKI67, NRF1, NUP50, PDRG1, PFDN2, PFDN6, PIH1D1, POLR2E, PPP1CA, PPP1CB, PPP1CC, PPP1R10, PPP1R11, PPP1R13B, PPP1R13L,
PPP1R18, PPP1R2, PPP1R7, PPP1R8, PPP1R9A, PPP1R9B, PPP3CB, RIF1, RPAP3, RRP1B, RUVBL2, SCRIB, SHOC2, SUMO2, TOX4, TP53BP2, TPRN, UBC, URI1, WDR82, YLPM1, ZFYVE9
